# sulfate assimilation

Organism: Nakaseomyces glabratus CBS 138
Source: Gene Ontology annotations
Aspect: biological process
Evidence codes: IEA electronic annotation

The pathways by which inorganic sulfate is processed and incorporated into sulfated compounds.

Genes annotated directly: acts upstream of or within, IEA (4):
- CAGL0L02321g
- MET3 (sulfate adenylyltransferase)
- TRX2 (thioredoxin TRX2)
- MET1 (uroporphyrinogen-III C-methyltransferase)

Identifier: GO:0000103
Synonyms: sulphate assimilation
Parent terms: is a sulfur compound metabolic process
